Phenotype: decreased pancreatic alpha cell mass
Species: Mus musculus
Database: Mouse Genome Informatics, Mammalian Phenotype annotations of single-gene genotypes
Description: reduced total physical bulk or volume of a pancreatic alpha cell compared to the normal state
Identifier: MP:0030588
Synonyms: decreased glucagon-secreting cell mass; decreased pancreatic A cell mass; reduced glucagon-secreting cell mass; reduced pancreatic A cell mass; reduced pancreatic alpha cell mass
Parent terms: is a abnormal pancreatic alpha cell mass

Genes whose perturbation gives this phenotype (2):
- Pdx1 (pancreatic and duodenal homeobox 1): Pdx1<tm1.1Stof>/Pdx1<tm1.1Stof> PMID:19487809
- Sox9 (SRY (sex determining region Y)-box 9): Sox9<tm1.1Gsr>/Sox9<+> PMID:18723011
